# UCGGGGC

Organism: Homo sapiens
Source: miEAA, miRBase Seed family mature

microRNAs (1):
- hsa-miR-6727-5p
